Benign Neoplasm Of Stomach
Homo sapiens, Harmonizome dataset DisGeNET Gene-Disease Associations

Link: https://www.disgenet.org/browser/0/1/0/C0153943
Set type: disease
Association: gene-disease associations curated from genetic association studies
Measurement: genetic association by data aggregation from genome-wide association and other genetic association studies

Genes (17):
- APC (APC regulator of Wnt signaling pathway)
- ATM (ATM serine/threonine kinase)
- ATR (ATR checkpoint kinase)
- AXIN2 (axin 2)
- BRAF (B-Raf proto-oncogene, serine/threonine kinase)
- CASP10 (caspase 10)
- CDH1 (cadherin 1)
- ERBB2 (erb-b2 receptor tyrosine kinase 2)
- ERBB3 (erb-b2 receptor tyrosine kinase 3)
- FGFR2 (fibroblast growth factor receptor 2)
- IRF1 (interferon regulatory factor 1)
- KLF6 (KLF transcription factor 6)
- MET (MET proto-oncogene, receptor tyrosine kinase)
- MUTYH (mutY DNA glycosylase)
- PIK3CA (phosphatidylinositol-4,5-bisphosphate 3-kinase catalytic subunit alpha)
- POLE (DNA polymerase epsilon, catalytic subunit)
- UBR5 (ubiquitin protein ligase E3 component n-recognin 5)
